Organism: Homo sapiens
Source: miEAA, miRTarBase mature

microRNAs (3):
hsa-miR-484, hsa-miR-744-5p, hsa-miR-615-3p

microRNA set: MRPL46
